microRNA set: MET activates STAT3
Species: Homo sapiens
Database: miEAA, miRPathDB Reactome mature

microRNAs (3):
hsa-miR-148a-3p, hsa-miR-199a-3p, hsa-miR-200a-3p
